# regulation of transcription by glucose

Organism: Macaca mulatta
Source: Gene Ontology annotations
Aspect: biological process
Evidence codes: IBA biological aspect of ancestor; IEA electronic annotation

Any process involving glucose that modulates the frequency, rate or extent or transcription.

Genes annotated directly (3):
- RRP8 (ribosomal RNA processing 8): involved in, IBA; IEA
- SIRT1 (sirtuin 1): involved in, IEA
- SUV39H1 (SUV39H1 histone lysine methyltransferase): involved in, IEA

Identifier: GO:0046015
Parent terms: is a regulation of DNA-templated transcription
